Phenotype: abnormal cellular glucose uptake
Species: Mus musculus
Database: Mouse Genome Informatics, Mammalian Phenotype annotations of single-gene genotypes
Description: anomaly in the ability of a cell to take in glucose from the environment
Identifier: MP:0003925
Synonyms: abnormal cellular glucose import
Parent terms: is a abnormal cell physiology
Child terms with annotated genes: decreased cellular glucose uptake (39); increased cellular glucose import (51); abnormal muscle cell glucose uptake (54); abnormal adipocyte glucose uptake (41)

Genes whose perturbation gives this phenotype (1):
- Top1mt (DNA topoisomerase 1, mitochondrial): Top1mt<tm1.1Hlzh>/Top1mt<tm1.1Hlzh> PMID:22911747

Further genes annotated to more specific terms (86):
Abcc9, Abhd6, Acot11, Akt2, Ank2, Aqp7, Arfgef3, Bbs12, C2cd5, Cbl, Cd36, Cdk5r1, Ceacam2, Cebpa, Cebpb, Col5a3, Cpt1c, Crtc2, Crtc3, Degs1, E2f1, Ehd2, Enho, Epm2a, Fabp3,
Fabp5, Foxa3, Foxk2, Gatm, Gnas, Gys1, Hkdc1, Immt, Inpp5k, Ins2, Itprid2, Jmjd8, Kcna3, Lipe, Lmbrd1, Mad2l1bp, Mark2, Mark3, Mgat4a, Mir148a, Npy1r, Nr1d1, Nr1h2, Pik3r1, Plaat3,
Plin5, Ppara, Pparg, Ppp1r3a, Ppp1r3c, Prkaa1, Prkaa2, Prkab2, Prkca, Prkcq, Ptpn11, Ralgapa1, Rarres2, Rtn2, Serpina3c, Sesn2, Sik2, Slc13a5, Slc27a1, Slc2a1, Slc2a4, Steap4, Stra6, Tafa2, Tbc1d1,
Tbc1d4, Thra, Thrb, Tlr2, Tlr4, Tnks, Tnks2, Trarg1, Trip10, Trp53, Txnip
